GO term: sensory perception of smell
Species: Sus scrofa
Database: Gene Ontology annotations
Description: The series of events required for an organism to receive an olfactory stimulus, convert it to a molecular signal, and recognize and characterize the signal. Olfaction involves the detection of chemical composition of an organism's ambient medium by chemoreceptors. This is a neurological process.
Identifier: GO:0007608
Synonyms: olfaction; scent perception; sense of smell; smell perception
Parent terms: is a sensory perception of chemical stimulus
Child terms with annotated genes: detection of chemical stimulus involved in sensory perception of smell (1448)
Aspect: biological process
Further genes annotated only to more specific terms: 1133
Evidence codes: IBA biological aspect of ancestor; IEA electronic annotation

Genes annotated directly (2):
- LOC100524665 (olfactory receptor 5AN6-like): involved in, IBA; IEA
- SLC24A4 (solute carrier family 24 member 4): involved in, IBA; IEA

Genes annotated directly: involved in, IBA (312):
A0A286ZPL9, A0A286ZR97, A0A286ZTG4, A0A287A6K6, A0A287A6R8, A0A287A7K6, A0A287A8E2, A0A287A9T1, A0A287AF61, A0A287AGM4, A0A287AH17, A0A287AKS0, A0A287ALA6, A0A287AMB6, A0A287AS82, A0A287ASN7, A0A287AUP5, A0A287AWY1, A0A287AXC2, A0A287B678, A0A287BA42, A0A287BFN8, A0A287BHN8, A0A287BKH3, A0A287BSE5,
A0A287BSW9, A0A4X1WB87, A0A5G2Q995, A0A5G2QA55, A0A5G2QEB6, A0A5G2QGW9, A0A5G2QHJ2, A0A5G2QJM8, A0A5G2QJW0, A0A5G2QVJ3, A0A5G2QWZ0, A0A5G2R0B8, A0A5G2R1Z1, A0A5G2R6Y6, A0A5G2R9P1, A0A5G2RCQ8, A0A5G2REI5, A0A8D0ZJY1, A0A8W4F730, A0A8W4F7Y5, A0A8W4F873, A0A8W4F8C9, A0A8W4F9K3, A0A8W4FAX9, A0A8W4FB31,
A0A8W4FB94, A0A8W4FBJ0, A0A8W4FBL7, A0A8W4FBP6, A0A8W4FBT9, A0A8W4FCC5, A0A8W4FD21, A0A8W4FDI0, A0A8W4FEC6, A0A8W4FFJ5, A0A8W4FGG5, A0A8W4FGI6, A0A8W4FGP1, A0A8W4FGW6, A0A8W4FHS5, A0A8W4FIA3, A0A8W4FIQ4, A0A8W4FJJ6, A0A8W4FJU9, A0A8W4FK94, A0A8W4FKF5, A0A8W4FL72, A0A8W4FLI7, A0A8W4FM41, A0A8W4FM54,
A0A8W4FME1, A0A8W4FMJ4, A0A8W4FNU2, A0A8W4FP53, A0A8W4FRF6, F1RNH5, F1RTF7, F1S7B5, F1S803, F1S9N1, F1SDB9, LOC100152197, LOC100152496, LOC100153406, LOC100153732, LOC100154185, LOC100155311, LOC100156225, LOC100156512, LOC100156664, LOC100156974, LOC100157349, LOC100157439, LOC100157785, LOC100511620,
LOC100512466, LOC100512836, LOC100513311, LOC100513516, LOC100513523, LOC100513843, LOC100513907, LOC100514032, LOC100514097, LOC100514252, LOC100514671, LOC100514797, LOC100514828, LOC100515469, LOC100515647, LOC100516243, LOC100516283, LOC100516417, LOC100516454, LOC100516591, LOC100516778, LOC100516783, LOC100516990, LOC100517216, LOC100517331,
LOC100517422, LOC100518077, LOC100518434, LOC100518535, LOC100518655, LOC100518792, LOC100519244, LOC100519506, LOC100519759, LOC100519859, LOC100519942, LOC100520398, LOC100521066, LOC100521207, LOC100521825, LOC100522263, LOC100522351, LOC100522603, LOC100522850, LOC100523228, LOC100523289, LOC100523422, LOC100523913, LOC100523946, LOC100524142,
LOC100524268, LOC100525165, LOC100525476, LOC100525554, LOC100525618, LOC100620101, LOC100620388, LOC100620542, LOC100620552, LOC100620839, LOC100621039, LOC100621264, LOC100621552, LOC100621657, LOC100621756, LOC100621852, LOC100621857, LOC100621954, LOC100622127, LOC100622380, LOC100622779, LOC100623013, LOC100623107, LOC100623139, LOC100623293,
LOC100623704, LOC100623897, LOC100624276, LOC100625375, LOC100625810, LOC100625852, LOC100626063, LOC100627384, LOC100627665, LOC100628183, LOC100737033, LOC100737061, LOC100737467, LOC100737882, LOC100738387, LOC100738443, LOC100739499, LOC100739746, LOC100739816, LOC102157846, LOC102167475, LOC106504186, LOC106504908, LOC106504912, LOC106505477,
LOC106505821, LOC106506441, LOC106509346, LOC106509347, LOC106509349, LOC106510297, LOC110255299, LOC110255353, LOC110256238, LOC110256239, LOC110256244, LOC110256289, LOC110256301, LOC110256319, LOC110256349, LOC110256353, LOC110256355, LOC110256356, LOC110256444, LOC110256445, LOC110256446, LOC110257179, LOC110258056, LOC110258058, LOC110258112,
LOC110258114, LOC110258115, LOC110258167, LOC110258180, LOC110258181, LOC110258262, LOC110258263, LOC110258271, LOC110258278, LOC110258295, LOC110258297, LOC110258322, LOC110258380, LOC110258511, LOC110258512, LOC110258631, LOC110258632, LOC110258643, LOC110258644, LOC110258717, LOC110258718, LOC110258726, LOC110258747, LOC110258748, LOC110258750,
LOC110258770, LOC110258877, LOC110258878, LOC110258886, LOC110258891, LOC110258894, LOC110258895, LOC110258903, LOC110258918, LOC110258935, LOC110259000, LOC110259050, LOC110259085, LOC110259115, LOC110259116, LOC110259117, LOC110259118, LOC110259120, LOC110259124, LOC110259258, LOC110259268, LOC110259447, LOC110259549, LOC110259550, LOC110259553,
LOC110259554, LOC110259573, LOC110259608, LOC110259714, LOC110259715, LOC110259716, LOC110259717, LOC110259732, LOC110260682, LOC110262259, NXNL2, OR10J3, OR10Q1, OR10V1, OR11L1, OR13A1, OR14K1, OR5AP2, OR5AU1, OR5B21, OR5B3, OR5C1, OR5D14, OR5D18, OR5K4,
OR8B12, OR8B4, OR8B8, OR8D1, OR8D2, OR8D4, OR8K1, OR8K5, OR9G4, OR9I1, OR9Q1, OR9Q2

Genes annotated directly: involved in, IEA (6):
- A0A8W4FHF6
- OR10J5
- GFY (golgi associated olfactory signaling regulator)
- RIC8B (RIC8 guanine nucleotide exchange factor B)
- UBR3 (ubiquitin protein ligase E3 component n-recognin 3)
- F1S501
